# pontocerebellar hypoplasia type 15

Organism: Rattus norvegicus
Source: Alliance of Genome Resources disease annotations
Evidence codes: IEA electronic annotation

A pontocerebellar hypoplasia that has material basis in homozygous or compound heterozygous mutation in the CDC40 gene on chromosome 6q21.

Associated genes (1):
- Cdc40 (cell division cycle 40): implicated via orthology, IEA based on CDC40 (Hsa)

Identifier: DOID:0112326
Synonyms: PCH15
Parent terms: is a autosomal recessive disease; is a pontocerebellar hypoplasia
